# protein O-linked glycosylation via mannose

Organism: Schizosaccharomyces pombe
Source: Gene Ontology annotations
Aspect: biological process
Evidence codes: IBA biological aspect of ancestor; IMP mutant phenotype

A glycoprotein biosynthetic process starting with the covalent linkage of a mannose via an alpha-glycosidic bond to the oxygen atom of a serine or threonine side chain in a protein, which can be further elongated with the sequential addition of sugar units resulting in the formation of a protein O-linked glycan.

Genes annotated directly (4):
- ogm2 (protein O-mannosyltransferase Ogm2): involved in, IMP PMID:15948957; IBA
- omh1 (Golgi alpha-1,2-mannosyltransferase Omh1): involved in, IMP PMID:19054127
- ogm1 (ER membrane protein O-mannosyltransferase Ogm1): involved in, IMP PMID:15948957; IBA
- ogm4 (ER membrane O-mannosyltransferase Ogm4): involved in, IBA

Identifier: GO:0035269
Synonyms: protein amino acid O-linked mannosylation
Parent terms: is a protein O-linked glycosylation
